# cellular response to oxygen levels

Organism: Mus musculus
Source: Gene Ontology annotations
Aspect: biological process
Evidence codes: IDA direct assay; IEA electronic annotation; IMP mutant phenotype; ISO sequence orthology

Any process that results in a change in state or activity of a cell (in terms of movement, secretion, enzyme production, gene expression, etc.) as a result of a stimulus reflecting the presence, absence, or concentration of oxygen.

Genes annotated directly (6):
- Myod1 (myogenic differentiation 1): acts upstream of or within, IDA PMID:19319192
- Polr2a (polymerase (RNA) II (DNA directed) polypeptide A): involved in, IEA
- Lpar1 (lysophosphatidic acid receptor 1): involved in, IEA
- Ndufs2 (NADH:ubiquinone oxidoreductase core subunit S2): involved in, IMP PMID:26437605; IMP PMID:29887397; IMP PMID:30922174; ISO; 1 more
- Pou4f2 (POU domain, class 4, transcription factor 2): involved in, ISO; IEA
- Ndufs4 (NADH:ubiquinone oxidoreductase core subunit S4): acts upstream of or within, IMP PMID:26437605

Further genes annotated to more specific terms (184):
Acaa2, Acvr2a, Adam8, Ado, Adrb2, Ak4, Akt1, Angpt4, Aqp1, Aqp3, Atf2, Atf4, Atg7, Atp6ap1, Atp6v0a2, Atp6v0d1, Atp6v1a, Atp6v1g1, B3gat1, Bad, Bbc3, Bcl2, Becn1, Bnip3, Bnip3l,
Ca3, Casr, Cav1, Cbl, Cbs, Ccna2, Ccnb1, Ccnd1, Cflar, Cited2, Clca1, Coxfa4l2, Cpeb1, Cpeb2, Cpeb4, Cr1l, Cybb, Cysltr1, Ddr2, Dnm1l, Dnmt3a, Dram1, E2f1, Edn1, Eef2k,
Egln1, Egln2, Egln3, Eif4ebp1, Endog, Epas1, Ero1a, Fabp1, Fam162a, Fas, Fmn2, Fndc1, Fos, Foxo1, Gata6, Gnb1, Gngt1, Hif1a, Hif3a, Higd1a, Hilpda, Hp1bp3, Hsp90aa1, Hyou1, Inhba,
Ireb2, Jun, Jund, Kcnd2, Kcnk3, Kdm6a, Lcn2, Lmna, Map3k7, Mapk8, Mdm2, Mdm4, Mgarp, Mir106a, Mir142, Mir146, Mir150, Mir15b, Mir17, Mir199a-1, Mir199a-2, Mir199b, Mir204, Mir207, Mir20b,
Mir214, Mir21a, Mir221, Mir222, Mir223, Mir31, Mir327, Mir379, Mir491, Mir499, Mir668, Mlst8, Mstn, Mt3, Mtor, Myc, Ndnf, Ndp, Ndrg1, Nfe2l2, Ngb, Nkx3-1, Nol3, Nono, Nop53,
Notch1, Nox1, Npepps, Oprd1, P4hb, Pck1, Pdcd10, Pdk1, Pdk3, Pgk1, Pick1, Pin1, Pin1rt1, Pink1, Ppard, Pparg, Prkaa1, Prkce, Pten, Ptgis, Ptgs2, Ptpn1, Rgcc, Rora, Rptor,
Rtn4, S100b, Scn2a, Sdhd, Sfrp1, Sirt1, Sirt2, Sirt4, Slc1a2, Slc29a1, Slc2a4, Slc8a3, Slc9a1, Stc1, Stc2, Stub1, Suv39h1, Suv39h2, Tbl2, Tert, Tgfb1, Tigar, Trem2, Trp53, Tsc1,
Twist1, Ubqln1, Ucn3, Vasn, Vegfa, Vldlr, Vma12, Vma22, Zfp36l1

Identifier: GO:0071453
Parent terms: is a response to oxygen levels; is a cellular response to chemical stimulus
Child terms with annotated genes: cellular response to decreased oxygen levels (172); cellular response to increased oxygen levels (13)
